SRGAP1 (Homo sapiens): relations recorded in curated interaction databases

SRGAP1 interacts with ACTB (IntAct/BioGRID) [PMID 26496610]; ARHGAP1 (IntAct/BioGRID) [PMID 32203420]; ARHGEF10L (IntAct/BioGRID) [PMID 32203420]; ARHGEF19 (IntAct/BioGRID) [PMID 32203420]; ARHGEF7 (IntAct/DIP) [PMID 25150978]; BCAR1 (IntAct) [PMID 28007913]; BMPR1B (BIND/HPRD) [PMID 15761153]; CD9 (IntAct/BioGRID) [PMID 30021884]; CDC42 (DIP/HPRD) [PMID 11672528, 25150978]; CDK8 (IntAct/BioGRID) [PMID 26496610]; ELAVL1 (BioGRID) [PMID 19322201]; EXOC1 (IntAct) [PMID 31413325]; FASLG (IntAct/BioGRID) [PMID 19807924]; FBXW7 (BioGRID) [PMID 33658012]; HTT (IntAct) [PMID 17500595]; KLHL22 (BioGRID) [PMID 33961781]; NKTR (IntAct/BioGRID) [PMID 32203420]; PCM1 (BioGRID) [PMID 34079125]; PEG10 (BioGRID) [PMID 34467244]; PPP2R1A (DIP) [PMID 25150978]; PRPS2 (BioGRID) [PMID 33961781]; PSPC1 (BioGRID) [PMID 32203420]; PTEN (BioGRID) [PMID 30631154]; RAC1 (BioGRID) [PMID 32203420]; RAD18 (IntAct/BioGRID) [PMID 26496610].
SRGAP1 interacts with RAPH1 (IntAct/BioGRID) [PMID 32203420]; RET (BioGRID) [PMID 34079125]; RHOA (BioGRID/HPRD) [PMID 11672528, 20856855]; ROBO1 (IntAct/BioGRID/HPRD) [PMID 11672528, 32203420]; SH3KBP1 (IntAct/BioGRID) [PMID 19531213, 32203420]; SKA1 (IntAct/BioGRID) [PMID 26496610]; SNRNP70 (BioGRID) [PMID 32203420]; SRGAP2 (IntAct/BioGRID) [PMID 32203420]; TRIM25 (BioGRID) [PMID 29117863]; TRIM67 (BioGRID) [PMID 36215168]; VIRMA (BioGRID) [PMID 29507755]; WDR77 (BioGRID) [PMID 28977470]; YWHAB (IntAct/BioGRID) [PMID 28514442, 33961781, 35271311]; YWHAE (BioGRID) [PMID 35271311]; YWHAG (IntAct/BioGRID) [PMID 28514442, 33961781, 36931259]; YWHAH (IntAct/BioGRID) [PMID 28514442, 33961781, 36931259]; YWHAQ (IntAct/BioGRID) [PMID 28514442, 33961781]; YWHAZ (IntAct/BioGRID) [PMID 15161933, 28514442, 33961781, 35271311].